microRNA: hsa-miR-124-3p (part 2 of 3)
Species: Homo sapiens
Database: DIANA-TarBase v9

Targets supported by HITS-CLIP, continued:
ENSG00000288550, PCNX2, ZFX, EMILIN2, NUTF2, KDM5A, ZNF287, SLC9A6, DYM, AP3D1, PTPDC1, TBC1D32, POMGNT2, CDH1, DICER1, GPR37, SLITRK2, NLK, ZDHHC17, ARMCX5, PIGV, DPY19L2, SRPK2, ANK3, CCDC177,
ASH2L, VPS18, SPIRE1, NR6A1, MROH1, HIVEP2, SETBP1, KRAS, SHROOM4, PLPPR2, RAD17, SGSM2, ACE, PSD, PPP4R3B, TRMT5, POMK, CEP120, CSMD1, KCNT2, AKAP9, TPK1, ARID1B, PLA2R1, RSRP1,
UBR2, YARS1, GNPTAB, ULK2, GABBR1, PFKM, HOMER1, PCGF2, OVCA2, EXD2, SYNPO2, CYTH1, SMIM10L3, SLC25A40, PXMP4, PIGO, RNF10, SH3BP5, ENSG00000258465, NIPA1, MCHR2, EMC8, RELN, CACNA1D, GPD1L,
PITHD1, USP16, ENSG00000258653, XRN1, KRR1, ATP6V1A, ST3GAL2, ENSG00000285932, ENSG00000285505, GALNT9, TATDN2, FOXG1, VCAN, FRAT2, WDR45B, TMEM170B, UTP20, KLHL9, KCNV1, SLC60A1, NAV1, TECPR2, CYSLTR1, AMOT, ANKRD6,
SLC30A4, CCNC, LRRC7, ARFGAP2, UBR1, BTBD3, ZNF418, FGF9, SMARCE1, ZNF562, CLCN5, ENSG00000282278, EDEM2, ABCG2, TNRC18, ZBED4, ATP6V0C, KLHL42, C8orf44-SGK3, SRGAP3, GALNT2, TBC1D25, UBE4A, ABR, CARS1,
AP5M1, MAPKBP1, GTF3C4, HMCES, BCL2L2, SCYL1, KMT2A, SLC1A6, FAHD2A, SUZ12, ATXN7, PDE10A, SNX33, TOM1, ADAR, KDM3B, PAPOLA, FBXO33, ZNF615, PDE1A, HFE, CORO7, LRIF1, MRPS27, RASAL2,
PHPT1, PPM1L, PCDHA5, HOMEZ, PIGT, ART3, LZTS1, ATP8A2, VPS50, CCDC50, ELAPOR1, LZTFL1, COG2, MAP3K11, PLAA, PALM, PYGO1, ATP6V1E1, BNIP2, UGT8, ARHGEF26, JAZF1, DIRAS2, HIVEP3, EP400,
DCAF10, APPBP2, HTR1A, GYG1, SORCS1, AFG2B, PCDHGC3, CFAP43, DOP1B, MAP1LC3B, PDE7A, SERF1A, ENTPD3, SORT1, TRAPPC9, C14orf119, PCDHGB1, XPNPEP1, KIF3C, LRP1B, ENOPH1, EP300, YJU2B, CIAPIN1, NCALD,
FAM168B, GHITM, PCDHAC1, FBXO7, SH3D19, SEZ6L, GLG1, XRCC6, BEX5, TP53INP2, DGKI, GALK2, EPN2, CDYL, DOCK7, ZFP92, ITM2C, KCNQ3, AHDC1, ENSG00000273025, BTRC, ADGRF5, ERN1, TSLP, SEMA7A,
JAM3, SERINC1, ZMYM2, TMEM176B, WSCD2, PLEKHA3, PIK3R4, OTUD3, HSPA1L, CYRIA, SEL1L, SHANK2, EPRS1, ZKSCAN8, CAND1, PRDM4, SLC68A1, RAI1, ZNF609, ENTREP1, THSD7A, CLASP1, ATF7IP, GPSM2, CHMP3,
PDS5A, CNOT7, PCED1A, EDNRB, BICD1, KDM6B, NFX1, ZFP3, SCN8A, KCNMB4, SLC35B4, DNAJC30, SLC2A1, FCGR2A, EIF5B, SH3KBP1, MYOF, APH1A, MTHFD1L, RPS6, KLHL2, ENSG00000286235, SLC66A2, TTC39C, ZNF280D,
CXXC4, CREM, BUB3, GRIN2B, TMEM168, ZFHX3, MAB21L1, GPHN, ADAMTSL1, ENSG00000258677, LARP7, CLINT1, OBSCN, OSBPL3, HNRNPA3, AP2A2, TERF2IP, ZDHHC21, SCRIB, PIP4P2, ENSG00000286905, FLOT1, ENSG00000288000, BMI1, TBC1D9,
CCDC171, PDE1B, VPS72, HNRNPCL2, BOD1L1, ZMIZ2, B4GALT3, CCDC184, RNF19B, CENPP, WNK2, CYBC1, CDYL2, DTWD2, SCN2B, ENSG00000264058, SERPINI1, MSL2, KHDC4, PPP4R4, PKNOX2, PLEKHM3, IARS2, KCNJ8, C2orf81,
DMTF1, ZNF407, MPO, NLGN1, TRIM24, GPATCH11, PGBD4, YIF1B, STAB1, RIMBP2, SEPTIN7, FMN2, DGCR8, PRKX, MYCBP2, ATXN7L3B, PTPRR, ENSG00000267303, ATP5MK, EPHA4, C1S, PIK3AP1, ATG2B, KCNH1, TAF3,
THADA, RNF146, ZNF75A, TOX, SYT4, GLUL, RCL1, CLASP2, HDHD2, TRAK2, IREB2, ARF6, EPM2AIP1, ZC3H13, HTR4, NTNG1, MAPK8IP1, SLC27A1, GARNL3, TAGLN, RAB3IP, FRYL, GRPEL1, TMEM151A, C2CD2,
STIM1, TMEM47, PRLHR, NUAK1, SIAE, MARCKS, KALRN, TOGARAM1, NNT, HECTD2, USP32, RHOT1, CDKN2D, CACFD1, ACTN4, PARD3B, AGTPBP1, COL12A1, FBN1, MEX3C, AKT3, DRP2, C7orf25, LRP12, PRKCE,
CNKSR2, OXR1, TMF1, H2BC26, C14orf132, ENSG00000285245, CLDN5, RYR1, ABCA10, PPP1R3C, ARL6, SORBS2, REV1, CECR2, HTT, CAMSAP1, POLR1A, CUL1, CARD8, BSN, POMT2, FAM135A, PKP4, STRN, AKAP11,
ASCL1, PRKAA2, POM121C, LDB2, KHDC1, COPS3, ZNF462, CAP2, FGD6, PCDHA1, KMT2C, ENPP5, ARMCX5-GPRASP2, ENSG00000288698, ACAD10, GDAP1L1, LGALSL, ENSG00000264813, ME3, UBQLN1, DOCK3, NBEAL1, PCSK2, CLMP, CTNNA2,
SYT11, PSME4, FBXL17, CLIC5, RP2, LLPH, WDR76, PLCG1, INPP1, TSHZ2, CDH7, PCDH7, ENSG00000283189, CSF1R, NLGN2, ADGRL3, VMA21, CLCN4, CNEP1R1, PRDM15, TIGD4, ATRN, EPC1, PKN2, SYNE2,
B4GAT1, NRXN1, MFNG, NEO1, AFF3, EPC2, EHF, JAKMIP1, TUBA4B, ANKHD1-EIF4EBP3, ALDH1B1, RSF1, WDR7, HERC3, EMC2, ADGRV1, ELMO1, KIAA0319L, FGFR1OP2, RPGRIP1L, BTBD7, CEP126, ERCC6, DYNC1LI2, HP1BP3,
ADSS2, INPP4A, DOK5, TELO2, LRRFIP1, KBTBD4, INO80E, PIGG, IKZF2, TMA7, ALG9, SLC2A3, RSPRY1, NRCAM, SIDT2, JMJD6, GALNT4, EPHX4, FAIM2, SUPT4H1, USP3, METAP1, OLFM3

Targets supported by HITS-CLIP, Immunofluorescence, Immunohistochemistry, Luciferase Reporter Assay, Microarrays, Western Blot (1):
- STAT3 (signal transducer and activator of transcription 3)

Targets supported by HITS-CLIP, Luciferase Reporter Assay (3):
- GRIA1 (glutamate ionotropic receptor AMPA type subunit 1)
- GRIA2 (glutamate ionotropic receptor AMPA type subunit 2)
- GRIA3 (glutamate ionotropic receptor AMPA type subunit 3)

Targets supported by HITS-CLIP, Luciferase Reporter Assay, Microarrays (2):
- FXN (frataxin)
- NFATC1 (nuclear factor of activated T cells 1)

Targets supported by HITS-CLIP, Luciferase Reporter Assay, Microarrays, Other, PAR-CLIP, RNA-Seq, pSILAC (1):
PTBP1

Targets supported by HITS-CLIP, Luciferase Reporter Assay, Microarrays, Other, RNA-Seq, Western Blot, qPCR (1):
- ROCK1 (Rho associated coiled-coil containing protein kinase 1)

Targets supported by HITS-CLIP, Luciferase Reporter Assay, Microarrays, PAR-CLIP, RNA-Seq (1):
CCN2

Targets supported by HITS-CLIP, Luciferase Reporter Assay, Microarrays, PAR-CLIP, RNA-Seq, Western Blot (1):
- CDK6 (cyclin dependent kinase 6)

Targets supported by HITS-CLIP, Luciferase Reporter Assay, Microarrays, Western Blot, pSILAC, qPCR (1):
- EZH2 (enhancer of zeste 2 polycomb repressive complex 2 subunit)

Targets supported by HITS-CLIP, Luciferase Reporter Assay, PAR-CLIP (1):
CAMTA1

Targets supported by HITS-CLIP, Luciferase Reporter Assay, Western Blot (1):
CCND2

Targets supported by HITS-CLIP, Luciferase Reporter Assay, qPCR (1):
ROCK2

Targets supported by HITS-CLIP, Microarrays (468):
ABCC4, ABI1, ACAT2, ACD, ACOX1, ACTR8, ADAM9, ADCY2, ADI1, ADK, AFG2A, AGFG1, AHCTF1, AIF1L, AKIRIN1, ALDH6A1, ALG2, ANAPC2, ANKRD10, ANKRD42, APPL2, ARHGAP1, ARHGAP28, ARHGEF3, ARID3A,
ARL2BP, ARPP21, ASPRV1, ATIC, ATM, ATP13A1, ATP1A3, ATP8B2, BAG5, BAZ1A, BCL2L1, BCL6, BEX1, BIRC2, BIRC6, BNIP3, BNIP3L, C3orf70, C8orf76, CABLES1, CACUL1, CALM3, CBR3, CBX1, CBX2,
CC2D2A, CCDC142, CCDC47, CCDC68, CCDC88A, CCNA1, CCNDBP1, CCSAP, CDC16, CDC42SE2, CDK8, CDON, CENPB, CEP57L1, CEP78, CEPT1, CERT1, CETN2, CFL2, CHIC2, CHMP2B, CHSY3, CIBAR1, CISD2, CLCC1,
CLSTN3, CMSS1, CNNM2, COL6A2, CPAP, CPM, CRELD1, CTDSPL, CTNS, CTSH, CTXN1, CWC22, CXCL8, CYB5R2, CYBRD1, CYP20A1, DAP, DAPK1, DBNL, DCC, DCP1A, DCTN1, DCTN4, DDX3Y, DDX52,
DENND6A, DHTKD1, DISC1, DISP1, DMD, DNAJC10, DPM3, DPP4, DPY19L3, DPYD, DSEL, DYNC2H1, DYRK2, ECPAS, EDEM3, EGR1, EIF2S1, EIF3A, EIF3J, EMP1, ENDOD1, ENPP2, EPB41L5, ERLIN1, ETS2,
EXOSC9, EXTL2, EYA4, FAM199X, FAM220A, FAM53B, FAM76A, FARP1, FBH1, FBXL18, FBXO11, FEM1A, FERMT2, FGF1, FMNL2, FOXQ1, FRMD3, FSAF1, FUBP1, GABBR2, GCN1, GDPD5, GFM2, GGPS1, GIT2,
GK5, GLCE, GLTP, GLUD1, GLUD2, GMFB, GMPS, GNB2, GOLM2, GPALPP1, GPC1, GPD2, GPM6B, GRK3, GRM1, GTF2E1, GTF3C6, GZF1, HACD2, HAUS1, HBP1, HBS1L, HEATR1, HEATR5A, HNRNPA1,
HNRNPH3, HNRNPR, HS2ST1, ICE2, IL13RA1, INTS5, IPO5, IPO7, IPPK, ITPRIPL2, JADE1, JAG2, JKAMP, KAT6B, KCNK10, KCNK2, KDM1A, KDM1B, KHNYN, KIAA0040, KIAA1217, KIAA1671, KIF13B, KIF22, KLF4,
KLHL7, KLHL8, L1CAM, LARP4B, LDLRAD3, LDLRAD4, LETMD1, LHX2, LIMD2, LNPK, LONRF1, LRIG3, LRP6, LRRC8A, LRRFIP2, LRRN1, LTA4H, MACO1, MAOB, MAPKAPK5, MARS2, MATR3, MCM8, MEA1, MED15,
MED26, MEPE, METTL16, MID1IP1, MIGA1, MIMS1, MLH1, MOBP, MPZL1, MRPL2, MRPL3, MRPS34, MSH2, MSRA, MTCL1, MTMR12, MTR, MYCBP, MYRF, NAA35, NAP1L1, NAPEPLD, NARF, NASP, NCKAP1,
NCOA2, NDC1, NDFIP1, NEK4, NFXL1, NHLRC2, NOL11, NOL9, NOP58, NR4A2, NRP1, NSMAF, NUB1, NUDCD2, NUDT21, NUP155, NUP160, NUP210, NUP85, NUP98, OBI1, OPA1, ORC5, OSBPL10, OSBPL8,
PA2G4, PAQR8, PARP9, PCF11, PCGF5, PCOLCE, PDCD11, PDPR, PDSS2, PEG3, PFKFB3, PHB1, PHF21B, PIGZ, PIH1D1, PIM1, PITPNM3, PLEKHA1, PLEKHF2, PLEKHH1, PLLP, PM20D2, PNN, POLE, POLR1B,
POPDC1, PORCN, PPARA, PPFIA1, PPIB, PPIP5K2, PPP4R2, PRMT3, PROS1, PROSER1, PRPF4, PRRC1, PRRC2A, PRRX1, PSMA4, PSMD5, PTPN9, PTPRB, PTPRG, PTPRJ, PUS7L, RAB2A, RAC1, RALGPS2, RASSF1,
RASSF2, RBCK1, RBM14, RBM3, RBM8A, RCAN1, RECK, RFT1, RGCC, RIOK1, RIPK2, RNASET2, RNF130, RNF144A, RNF24, RNPEPL1, RPL34, RPS6KA3, RPTOR, RUNDC3B, RYR3, SAMD4A, SART3, SCAMP4, SCN3A,
SCN4B, SDHAF4, SEC11C, SEC23IP, SEC62, SEC63, SELENOP, SENP8, SERPINB6, SF3B5, SH2B3, SH3PXD2A, SKIL, SLC10A7, SLC12A2, SLC1A3, SLC30A6, SLC33A1, SLC35F3, SLC35F5, SLC38A3, SLC40A1, SLC41A2, SLC4A7, SLC66A3,
SLC9A3, SMAD9, SMARCC1, SMIM12, SMIM14, SMPD4, SNX17, SNX18, SNX30, SNX6, SOCS6, SOS2, SOX8, SPCS3, SPINDOC, SPPL2A, SPRY2, SPTBN1, SREK1IP1, SRP72, SRRT, SRXN1, STEAP1, STIP1, SULF1,
SWAP70, SYNCRIP, TARDBP, TASOR, TBC1D14, TBC1D9B, TFDP1, TFDP2, TFEB, THAP2, THOC2, TIMMDC1, TM2D2, TMC7, TMCC1, TMEM150A, TMEM184B, TMEM248, TMEM39A, TMEM87B, TMX1, TMX4, TNFSF4, TNS1, TOR1B,
TRA2B, TSPAN6, TTC17, TUBA1A, TUBA1B, TUBB, TYK2, UBA6, UBE2B, UBE2J1, UBE2M, UBE2V2, UNC5B, UNC5D, UNC79, UNKL, USP30, USP37, USP48, UTP15, VAPB, WASF1, WASF2, WDR43, WDR81,
WIPI1, WSB1, XPO4, YIPF6, YKT6, YTHDF1, ZBTB10, ZC3H14, ZDHHC14, ZDHHC23, ZDHHC3, ZFYVE21, ZFYVE26, ZNF121, ZNF322, ZNF326, ZNF581, ZNF655

Targets supported by HITS-CLIP, Microarrays, Other (8):
ARAF, EAF1, EEA1, GGA2, OAF, RARG, STK38L, SUSD6

Targets supported by HITS-CLIP, Microarrays, Other, PAR-CLIP (2):
GFOD1, SRSF1

Targets supported by HITS-CLIP, Microarrays, Other, PAR-CLIP, RNA-Seq (1):
LRRC58

Targets supported by HITS-CLIP, Microarrays, Other, PAR-CLIP, RNA-Seq, qPCR (1):
- ATP6V0E1 (ATPase H+ transporting V0 subunit e1)

Targets supported by HITS-CLIP, Microarrays, Other, RNA-Seq (10):
- TWSG1 (twisted gastrulation BMP signaling modulator 1)
- CNOT11 (CCR4-NOT transcription complex subunit 11)
- PNPLA2 (patatin like domain 2, triacylglycerol lipase)
- CNKSR3 (CNKSR family member 3)
- SEC11A (SEC11 homolog A, signal peptidase complex subunit)
- PLAG1 (PLAG1 zinc finger)
- PGRMC2 (progesterone receptor membrane component 2)
- CEP152 (centrosomal protein 152)
- SGMS2 (sphingomyelin synthase 2)
- DRG2 (developmentally regulated GTP binding protein 2)

Targets supported by HITS-CLIP, Microarrays, PAR-CLIP (152):
RRM1, CDC23, HIPK3, KBTBD6, GEMIN4, CHD1, ICAM1, PPTC7, FAM76B, PSAT1, MTF2, SUPT7L, KIF13A, CTNND1, SUGT1, TRPS1, RAPGEF6, ANXA11, HNRNPD, NR4A1, ZNF451, RAPGEF2, KIAA2013, ZNF148, SGMS1,
HINT3, TBL1X, TGOLN2, ZBTB41, PXN, SRF, PODXL, RELA, CANX, OSBP, CPSF6, APTX, HOOK3, PIGM, TRUB1, THOP1, ATMIN, SDCBP, LRRC57, CSE1L, PURA, ZMYM1, MTDH, CEBPZ, NIBAN1,
UNG, MTPN, ICE1, OXSR1, ILF3, DNAJB9, RNF141, KLHL23, ZDHHC7, SMARCA4, FBXO30, PRKDC, USP14, IGFBP3, NCBP2, FNDC3B, METAP2, MLLT3, RNF11, HNRNPC, RLIM, SAR1B, NUCKS1, PSMD3, QSER1,
LMAN2L, RTN3, CCDC6, MFHAS1, ABCE1, LPP, RANBP10, TGFBR1, SLC7A1, LEPROT, FSCN1, ZC3HAV1L, USP38, ISG20L2, RHOA, MKLN1, CMTM4, AFF1, ZDHHC20, SLC1A4, ANKRD27, SLBP, CCT5, WSB2, CMTM3,
SLK, DDX5, NAA15, SRP9, EFCAB14, TKT, SACS, E2F3, ZFTA, AHSA1, GFPT1, KIF1B, NSA2, ZNF219, PTDSS1, FBXL4, TOR1AIP2, TCF12, SLC44A1, NR4A3, ENPP4, RO60, MSH6, ELL2, LZIC,
SPRTN, KLF9, RAP2C, RBM24, NUFIP2, PLIN3, DHX15, RAD21, MBD6, SPTLC1, PRPF40A, NRIP1, SLITRK4, TTL, HIVEP1, BCS1L, TTPAL, F3, DYNC1LI1, GABPB1, ARL13B, TP53BP2, KATNAL1, USP1, IRF2BP2,
TTI1, SFT2D2

Targets supported by HITS-CLIP, Microarrays, PAR-CLIP, RNA-Seq (54):
ADISSP, AGO2, AKT1S1, ANKRD52, ARL8B, ATAD2, BZW1, CAPN2, CDC6, CHP1, CNN3, CNOT9, CPT1A, DHCR24, FAM120A, FRMD6, GINM1, GXYLT1, IMP3, KLF6, KLHL24, LBR, LRIG1, MAPKAPK2, MCL1,
MLEC, MYO10, N4BP2, NR3C1, PEA15, PLSCR4, PPP6C, PTAR1, PTP4A2, PTPN11, RAB21, SAR1A, SCD, SDC2, SERTAD3, SLC31A1, SLC39A10, SMAD5, SRM, SUCO, TCF4, TM4SF1, TMED10, TNPO1, TPRA1,
TPX2, TXLNA, UHMK1, ZNRF3

Targets supported by HITS-CLIP, Microarrays, PAR-CLIP, RNA-Seq, pSILAC (13):
ABCF2, CD55, CPSF4, DDX6, EIF3B, G3BP1, MBNL1, MYH9, NFIB, NFIC, PTBP3, QKI, TLN1

Targets supported by HITS-CLIP, Microarrays, PAR-CLIP, RNA-Seq, qPCR (1):
ELOVL5

Targets supported by HITS-CLIP, Microarrays, PAR-CLIP, pSILAC (16):
LMNB1, RBM28, RACK1, MAZ, SP1, MBD3, NOL10, RBPJ, PICALM, ATXN2L, POLR2B, RFX1, CD2BP2, SPIN1, CDK2, AFDN

Targets supported by HITS-CLIP, Microarrays, PAR-CLIP, qPCR (1):
- GAS2L1 (growth arrest specific 2 like 1)

Targets supported by HITS-CLIP, Microarrays, RNA-Seq (135):
- ABHD3 (abhydrolase domain containing 3, phospholipase)
- ABHD4 (abhydrolase domain containing 4, N-acyl phospholipase B)
- ACADVL (acyl-CoA dehydrogenase very long chain)
- ADARB1 (adenosine deaminase RNA specific B1)
- ADCY3 (adenylate cyclase 3)
- AGL (amylo-alpha-1,6-glucosidase and 4-alpha-glucanotransferase)
- AKT2 (AKT serine/threonine kinase 2)
- ALDH9A1 (aldehyde dehydrogenase 9 family member A1)
- ANTXR2 (ANTXR cell adhesion molecule 2)
- APMAP (adipocyte plasma membrane associated protein)
- ARHGDIA (Rho GDP dissociation inhibitor alpha)
- ARMCX2 (armadillo repeat containing X-linked 2)
- ASCC2 (activating signal cointegrator 1 complex subunit 2)
- ASNS (asparagine synthetase (glutamine-hydrolyzing))
- ATG9A (autophagy related 9A)
- ATP1A1 (ATPase Na+/K+ transporting subunit alpha 1)
- B4GALT6 (beta-1,4-galactosyltransferase 6)
- BHLHE40 (basic helix-loop-helix family member e40)
- BICD2 (BICD cargo adaptor 2)
- CAPNS1 (calpain small subunit 1)
- CDC14B (cell division cycle 14B)
- CDC25B (cell division cycle 25B)
- CEBPG (CCAAT enhancer binding protein gamma)
- CHRDL1 (chordin like 1)
- CHST6 (carbohydrate sulfotransferase 6)
- CIP2A (cellular inhibitor of PP2A)
- COL4A1 (collagen type IV alpha 1 chain)
- CREB3L2 (cAMP responsive element binding protein 3 like 2)
- CSGALNACT1 (chondroitin sulfate N-acetylgalactosaminyltransferase 1)
- DCAF16 (DDB1 and CUL4 associated factor 16)
- DHCR7 (7-dehydrocholesterol reductase)
- DNAJC3 (DnaJ heat shock protein family (Hsp40) member C3)
- DPY19L4 (dpy-19 like 4)
- EIF1AY (eukaryotic translation initiation factor 1A Y-linked)
- ERBB3 (erb-b2 receptor tyrosine kinase 3)
- ERF (ETS2 repressor factor)
- ESYT2 (extended synaptotagmin 2)
- FAR1 (fatty acyl-CoA reductase 1)
- FGFR1 (fibroblast growth factor receptor 1)
- FGFRL1 (fibroblast growth factor receptor like 1)
- FRMD8 (FERM domain containing 8)
- FSTL3 (follistatin like 3)
- FZD4 (frizzled class receptor 4)
- G2E3 (G2/M-phase specific E3 ubiquitin protein ligase)
- GLIS2 (GLIS family zinc finger 2)
- GLT8D1 (glycosyltransferase 8 domain containing 1)
- GMCL1 (germ cell-less 1, spermatogenesis associated)
- GNPDA1 (glucosamine-6-phosphate deaminase 1)
- GRB2 (growth factor receptor bound protein 2)
- GSN (gelsolin)
- H6PD (hexose-6-phosphate dehydrogenase/glucose 1-dehydrogenase)
- HMGCS1 (3-hydroxy-3-methylglutaryl-CoA synthase 1)
- HMGN4 (high mobility group nucleosomal binding domain 4)
- HMOX1 (heme oxygenase 1)
- HSP90B1 (heat shock protein 90 beta family member 1)
- HSPA14 (heat shock protein family A (Hsp70) member 14)
- IDE (insulin degrading enzyme)
- ITPR3 (inositol 1,4,5-trisphosphate receptor type 3)
- JAG1 (jagged canonical Notch ligand 1)
- KIF11 (kinesin family member 11)
- KIF16B (kinesin family member 16B)
- LIFR (LIF receptor subunit alpha)
- LMAN1 (lectin, mannose binding 1)
- LRRN2 (leucine rich repeat neuronal 2)
- MAD2L2 (mitotic arrest deficient 2 like 2)
- MAN2A1 (mannosidase alpha class 2A member 1)
- MAPRE1 (microtubule associated protein RP/EB family member 1)
- MCM3 (minichromosome maintenance complex component 3)
- MDC1 (mediator of DNA damage checkpoint 1)
- MPHOSPH9 (M-phase phosphoprotein 9)
- MRPL42 (mitochondrial ribosomal protein L42)
- MSMO1 (methylsterol monooxygenase 1)
- MYORG (myogenesis regulating glycosidase)
- NABP1 (nucleic acid binding protein 1)
- NAMPT (nicotinamide phosphoribosyltransferase)
- NEK6 (NIMA related kinase 6)
- NEURL1B (neuralized E3 ubiquitin protein ligase 1B)
- NIBAN2 (niban apoptosis regulator 2)
- NID2 (nidogen 2)
- NIPA2 (NIPA magnesium transporter 2)
- NKAP (NFKB activating protein)
- ORC6 (origin recognition complex subunit 6)
- OSMR (oncostatin M receptor)
- P4HA1 (prolyl 4-hydroxylase subunit alpha 1)
- PALLD (palladin, cytoskeletal associated protein)
- PAPSS2 (3'-phosphoadenosine 5'-phosphosulfate synthase 2)
- PCDH8 (protocadherin 8)
- PDE12 (phosphodiesterase 12)
- PDGFA (platelet derived growth factor subunit A)
- PDGFC (platelet derived growth factor C)
- PDIA3 (protein disulfide isomerase family A member 3)
- PDLIM5 (PDZ and LIM domain 5)
- PECR (peroxisomal trans-2-enoyl-CoA reductase)
- PEG10 (paternally expressed 10)
- PLEKHA7 (pleckstrin homology domain containing A7)
- PLP2 (proteolipid protein 2)
- PLXNA2 (plexin A2)
- PLXNB2 (plexin B2)
- PPM1F (protein phosphatase, Mg2+/Mn2+ dependent 1F)
- PPP1R3B (protein phosphatase 1 regulatory subunit 3B)
- PPP4R1 (protein phosphatase 4 regulatory subunit 1)
- PRPS1 (phosphoribosyl pyrophosphate synthetase 1)
- PTPRZ1 (protein tyrosine phosphatase receptor type Z1)
- RAD51 (RAD51 recombinase)
- RAD54L (RAD54 like)
- RAI14 (retinoic acid induced 14)
- RRBP1 (ribosome binding protein 1)
- RWDD4 (RWD domain containing 4)
- SC5D (sterol-C5-desaturase)
- SEC13 (SEC13 homolog, nuclear pore and COPII component)
- SEPTIN10 (septin 10)
- SHPK (sedoheptulokinase)
- SLC35D1 (solute carrier family 35 member D1)
- SLC38A12 (solute carrier family 38 member 12)
- SLC71A1 (solute carrier family 71 member 1)
- SLF1 (SMC5/6 complex localization factor 1)
- SNAI1 (snail family transcriptional repressor 1)
- SND1 (staphylococcal nuclease and tudor domain containing 1)
- SNRPB2 (small nuclear ribonucleoprotein polypeptide B2)
- SOX9 (SRY-box transcription factor 9)
- SPAG5 (sperm associated antigen 5)
- SPARC (secreted protein acidic and cysteine rich)
- SYNJ2BP (synaptojanin 2 binding protein)
- TARBP1 (tRNA guanosine 2 -O-methyltransferase TARBP1)
- TIMP3 (TIMP metallopeptidase inhibitor 3)
- TMBIM1 (transmembrane BAX inhibitor motif containing 1)
- TMEM126B (transmembrane protein 126B)
- TOP2A (DNA topoisomerase II alpha)
- TP53INP1 (tumor protein p53 inducible nuclear protein 1)
- USO1 (USO1 vesicle transport factor)
- VPS37B (VPS37B subunit of ESCRT-I)
- VRK1 (VRK serine/threonine kinase 1)
- WDHD1 (WD repeat and HMG-box DNA binding protein 1)
- XPOT (exportin for tRNA)
- YAP1 (Yes1 associated transcriptional regulator)

Targets supported by HITS-CLIP, Microarrays, RNA-Seq, Western Blot (1):
- CDH2 (cadherin 2)

Targets supported by HITS-CLIP, Microarrays, RNA-Seq, pSILAC (14):
SERPINH1, NSUN2, FLOT2, KANK2, NFIX, RCC2, PLEC, FRAS1, LIMCH1, AHNAK2, SEPTIN9, PHF6, CD59, CSRP1

Targets supported by HITS-CLIP, Microarrays, RNA-Seq, qPCR (1):
- LAMC1 (laminin subunit gamma 1)

Targets supported by HITS-CLIP, Microarrays, pSILAC (28):
CDKN2AIP, SCAF11, PIAS1, PHC2, LARP1, G3BP2, DNM3, RAVER1, CNP, SRSF5, ADD3, ENAH, NT5E, CTNNB1, EIF4E, USP10, DIS3, CDC27, RRAS2, ALDH18A1, GNAI2, SYNE1, EFHD2, TRIM25, TEAD1,
PSME3, CORO2A, DPF2

Targets supported by HITS-CLIP, Microarrays, qPCR (1):
RAVER2

Targets supported by HITS-CLIP, Other (16):
ARRDC1, DNER, EIF4A2, GRM7, MARCHF2, MXD1, OSBPL7, PCNT, PLEKHA6, PUM1, RASAL1, RPL37, TRAK1, VPS13B, WDR4, ZNF692

Targets supported by HITS-CLIP, Other, PAR-CLIP (3):
EIF3F, PABPC1, TPT1

Targets supported by HITS-CLIP, Other, PAR-CLIP, RNA-Seq (1):
- ATL3 (atlastin GTPase 3)

Targets supported by HITS-CLIP, PAR-CLIP (372):
ABL1, ABL2, ACVR2B, ADCY5, ADIPOR2, ADNP, ADNP2, ADO, AEBP2, AFF4, AFTPH, AGO1, ALS2, ANK2, ANKFY1, ANKRD40, ANKRD50, AP1AR, AP2B1, AP3M1, AQR, ARF3, ARFGEF2, ARFGEF3, ARHGEF17,
ARID5B, ARK2N, ARL5B, ASAP2, ASH1L, ATF2, ATG14, ATP6AP2, ATP9A, B3GALNT2, BBX, BCKDK, BCL11B, BCL2L11, BCL7A, BCL9L, BFAR, BRAF, BRWD3, CAMTA2, CBLB, CC2D1B, CCNT2, CCT2, CD46,
CDC50A, CDK13, CDK5R1, CEP85L, CGGBP1, CHD8, CHIC1, CLTC, CNOT6, CNTNAP1, COPS2, CPEB3, CPSF2, CREBBP, CRKL, CRY2, CUL3, CYB5B, DAB2IP, DCAF1, DCBLD2, DCHS1, DCUN1D1, DCUN1D3, DENND2B,
DFFA, DOCK5, DTNB, DYNC1H1, DYRK1A, EAPP, EDEM1, EEF2, EFNA3, EFR3A, EFTUD2, EIF2A, EIF4EBP2, EIF4G1, EIF5A2, ELK1, ELOVL4, ENSG00000270299, ERC1, ETNK1, ETV3, EXTL3, FAM217B, FAT4, FBXL20,
FBXL5, FBXO28, FEM1C, FERRY3, FITM2, FMR1, FOXJ3, FREM3, FRS2, FXR2, FZD3, FZD5, GAN, GATAD2B, GDI2, GGNBP2, GNB1, GNE, GNPAT, GPR63, GTF3C2, H2BC8, HAPSTR1, HDGFL3, HERC1,
HIF1A, HIF1AN, HSP90AB1, HSPA4L, HTR3B, HTR6, HUWE1, HYCC2, IFT140, IGF1R, IL6ST, ING3, IP6K2, IRS2, ITPR1, JMY, KAT6A, KCNMA1, KDM6A, KIF1A, KIF2A, KIF5B, KLF11, KMT2D, LATS2,
LEMD2, LIMS1, LMO4, LOC128125816, LONP2, LPGAT1, LRRC14, MACF1, MAP1B, MAP3K9, MARCHF6, MAST4, MAT2B, MBIP, MED1, MED13, MED14, MGAT5, MIDEAS, MKRN2, MMS19, MON2, MORC3, MPRIP, MTMR4,
MYO9B, NAV2, NCK2, NDST1, NFE2L2, NFS1, NHSL2, NIN, NIPBL, NKRF, NOC2L, NOL4L, NPTN, NR3C2, NUMA1, NUP188, OAZ2, OGT, OTUD1, OTULIN, PACRGL, PAFAH1B1, PANK1, PANK3, PCNX4,
PDHB, PEAK1, PEX26, PHF1, PHF8, PHIP, PIK3R1, PIKFYVE, PIP5K1C, PITPNA, PLCD3, POU2F1, PPIG, PPM1A, PPME1, PPP1R10, PPP1R12B, PRDM2, PRKAA1, PRKAB2, PRR14L, PSD3, PSMA7, PSMB1, PSMD12,
PSMD6, PTEN, PTPMT1, PTPN23, PUM2, PURG, QPCTL, RAB11FIP2, RAB30, RAB5B, RABGAP1L, RAD23B, RAD54L2, RANBP6, RAP2A, RC3H2, RFK, RFX7, RHOBTB3, RIC1, RIC8A, RNF145, RPAP2, RPS5, RPS6KA5,
RPS6KC1, RSBN1L, SATB2, SBNO1, SCAMP3, SEC16A, SEC24B, SEMA6D, SESN1, SESN3, SETD6, SF3B2, SF3B3, SH3GLB1, SH3RF3, SHOC2, SIAH2, SLC1A1, SLC20A2, SLC25A28, SLC30A1, SLC35B2, SLC35F6, SLC4A4, SLC5A3,
SLC71A2, SLC8A1, SMAD2, SMAD4, SMG1, SMG7, SMIM13, SNIP1, SOAT1, SON, SORBS1, SP2, SPRYD3, SRRM2, SRSF2, SSH1, STAU1, STX12, SUB1, SYF2, SYNJ1, SYT1, TADA1, TAF15, TAOK1,
TAOK2, TASOR2, TBC1D13, TBCK, TBL1XR1, TCF25, TEX2, TJP1, TMEM181, TMEM268, TMEM33, TMPPE, TNPO2, TNPO3, TNRC6B, TPM3, TRAFD1, TRIM2, TRIM3, TRIM44, TRPM7, TSG101, TUBB4B, TUBD1, TUT4,
UBE2D2, UBE2W, UBE3A, UBN2, UGCG, UQCRC2, UROD, USF3, USP25, USP31, USP34, USP42, USP6NL, VAMP2, VAT1, VCP, VCPIP1, VEZF1, VEZT, VPS33A, WDR3, WDR6, WEE1, WIPF2, WIPI2,
YTHDF3, YWHAZ, ZBED1, ZBTB18, ZBTB26, ZBTB34, ZBTB5, ZCCHC14, ZDBF2, ZHX2, ZNF142, ZNF25, ZNF264, ZNF281, ZNF292, ZNF398, ZNF445, ZNF460, ZNF592, ZNF770, ZNF778, ZSCAN22

Targets supported by HITS-CLIP, PAR-CLIP, RNA-Seq (35):
AMOTL1 ATP7A CRYBG3 CUL4A DCP2 DUSP1 FEM1B GLO1 GNS GPR176 HIPK2 ITPR2 ITPRIP KCNN2 LMF2 MDM2 MYLIP MYO18A NACC2 NCOA7 PHTF2 PLK3 PLXND1 PRPF38B PTPRU
RNF217 RREB1 S1PR3 SLC2A13 SLC7A2 STT3B SYNPO TMED7 UBAP1 ZNF711

Targets supported by HITS-CLIP, RNA-Seq (235):
A2M, ABAT, ABCC1, ACSL3, ACTR2, ADAMTS9, ADCY1, ADCYAP1R1, ADGRA2, ADGRG1, ADGRL1, AIRIM, ALDOC, ALPL, ANO3, ANO4, ARHGEF4, ARHGEF6, ARRDC3, ARSB, ATP2B2, ATP2B4, B4GALNT3, BAG3, BEX2,
BPNT2, C11orf87, C21orf91, CACNA2D1, CACNB2, CAMK4, CAPN1, CCNL1, CDH22, CFAP298, CGN, CHAD, CHST1, CLOCK, CLSTN2, CNST, CNTN2, COBL, CPD, CREB3, CTSO, CYFIP1, DAAM2, DCDC1, DENND11,
DKK3, DLX2, DNAJC24, DNTTIP2, DOCK1, DOCK6, DPP10, DUSP14, DUSP3, DYNLT1, EFNB2, EIF5, EIF6, EPB41L2, EPS8, EXOSC6, EXT1, FBXL7, FDFT1, FGFR2, FHL5, FLRT2, FLT1, FOXN2, FRG1,
FURIN, FYCO1, GABARAPL1, GABRB1, GADD45A, GALNT10, GARS1, GAS1, GCFC2, GJA1, GPC4, GRB10, GUCY1B1, HK2, HLA-E, HSPG2, INAFM2, INSIG1, IQSEC1, ITM2A, JUN, KCNA3, KCNJ2, KCNJ6, KCNN3,
KCNS2, KCTD8, LAMA2, LDB3, LHFPL2, LIPE, LRP4, MAN2A2, MAP1A, MAP4K4, MAP7, MARCHF8, MBNL2, MED12L, MEIS1, MERTK, MEST, MFGE8, MITF, MTMR10, MYO5B, NDRG1, NIPAL3, NOS1, NPTX1,
NR1D2, NRP2, OLFML2A, OLIG2, OPCML, OSBPL1A, PADI2, PCDH9, PCDHA10, PCDHA3, PCDHA6, PCDHA7, PCDHA8, PCDHGA11, PCDHGA2, PCDHGA3, PCDHGA5, PCDHGA6, PCDHGA7, PCDHGA8, PCDHGA9, PCDHGB2, PCDHGB5, PCYT2, PDCD4,
PDCD6, PDGFRA, PER3, PIMREG, PLXNA3, POLA2, PPP1R16B, PREX2, PRKD3, PRNP, PTCHD1, PTCHD4, PTPN14, PTPRK, QPCT, RAB6A, RAB8B, RAP1GAP, RMP64, RORB, RPL7L1, RRAGD, RRM2B, SACK1F, SAMD4B,
SCPEP1, SEC61A1, SEMA5B, SERINC2, SLC12A4, SLC24A2, SLC2A8, SLC36A1, SLC6A17, SLC8A3, SNX25, SORL1, SPNS2, SPOCK1, SRGAP2, STAC2, STBD1, STC1, STIM2, STXBP5L, SUN2, TBL2, TCEAL5, TCF7L2, TCIM,
TDP2, TEF, TENM1, TGIF1, TGM2, THBS2, TMEM131, TMEM87A, TMSB4X, TRAM1, TRHDE, TSHZ1, TSPAN13, TSPAN33, TST, TYW3, UBE2J2, UCK2, UFM1, UNC119B, URB1, UTY, VAMP4, VMP1, VPS35,
VWA8, XK, XYLT1, ZBTB16, ZBTB20, ZC3H12C, ZNF528, ZNF664, ZNF736, ZNF844

Targets supported by HITS-CLIP, RNA-Seq, Western Blot (1):
FN1

Targets supported by HITS-CLIP, pSILAC (1):
TRIP12

Targets supported by Luciferase Reporter Assay (1):
- IL6R (interleukin 6 receptor)

Targets supported by Luciferase Reporter Assay, Microarrays (1):
CD276

Targets supported by Luciferase Reporter Assay, Microarrays, Other, PAR-CLIP (1):
- RDH10 (retinol dehydrogenase 10)

Targets supported by Luciferase Reporter Assay, Microarrays, Other, RNA-Seq (1):
RHOG

Targets supported by Luciferase Reporter Assay, Microarrays, PAR-CLIP, RNA-Seq, Western Blot, pSILAC (1):
- CDK4 (cyclin dependent kinase 4)

Targets supported by Luciferase Reporter Assay, Microarrays, RNA-Seq (1):
ELK3

Targets supported by Luciferase Reporter Assay, Other (1):
HNRNPA2B1

Targets supported by Luciferase Reporter Assay, RNA-Seq (1):
- PCSK6 (proprotein convertase subtilisin/kexin type 6)

Targets supported by Luciferase Reporter Assay, Western Blot (1):
- ETS1 (ETS proto-oncogene 1, transcription factor)

Targets supported by Microarrays (1337):
CCDC117, HPX, TEDC1, S100P, TLR3, EMP3, ITIH3, TAB2, RIBC2, ASPN, IL22RA1, ROBO3, FABP1, CCER1, CH25H, SERPING1, SNX4, SAMSN1, SVOPL, PRPS2, TMEM45B, CLGN, AUH, PDSS1, AOC2,
C1GALT1C1, PPA1, CHPF, MXD4, AVEN, GPHA2, ZNF114, GON7, FAN1, PRMT5, C8B, RPL37A, ANGPTL7, CLCN2, PLA2G4C, WDR46, MAP1S, SPTA1, SLC25A32, COBLL1, KIF26A, CDH12, NAF1, HAUS7, TOB2,
POFUT3, P4HA3, RNASE4, PLA2G12A, RUFY3, TTC8, SSR4, LIAS, ILKAP, IER3, ZNF670, ZYX, SMIM3, CXXC1, LRP11, RBP4, ERI1, TMED5, H1-10, FAM114A1, E2F8, DNAJC9, SLC39A3, IFI44L, PABIR1,
TMEM43, ZFP30, BDKRB1, ZNF140, TAFA5, TXNIP, FREM2, TSN, KYAT3, POFUT1, C1QB, ADCY9, PPDPFL, LRRC8E, ZNF548, TUBG1, KDELR1, NUCB2, F10, ANGPTL8, SLC26A3, EEF1AKMT3, SMCO4, GINS2, EXPH5,
POLD1, HSPB7, MNS1, PEX10, PSMF1, EPGN, ZNF268, SLC52A2, GPAT3, RFC5, AMDHD1, SERPINB2, TRPV3, CDX4, TFDP3, SNUPN, FMO5, NELFE, MYH7B, EVA1C, UBE2Q2, VANGL1, CAPN11, TSPAN8, MALL,
NCAPH2, TOM1L1, BRI3BP, MRPL17, PHF7, PPP2R5E, INHBE, CCL16, PRADC1, PCK2, PSD4, TLCD2, PFDN2, PHLDA2, AGPAT5, SDHD, TOE1, MECR, HKDC1, ADPRH, MPP7, SERPINC1, IMPDH2, CSK, EMC7,
SNRPG, TSR1, SHE, ERV3-1, PIR, PTGES, ADCY6, MFSD12, MRPS12, BSG, DDC, A1BG, FBXO17, AMIGO2, PRDX4, DUT, FAM20A, NHERF2, PUS10, MFSD1, ITSN2, SLC13A2, GLA, CPLX1, EXOSC8
